ACTIN-BASED CELL PROJECTION
Homo sapiens, Enrichr library COMPARTMENTS Curated 2025

Set type: proteins located in a subcellular compartment
Resource: https://compartments.jensenlab.org/Search

Genes (142):
S100P, MYO10, NLGN1, CDC14A, AMN, ANGPT1, ARL4C, FSCN3, RDX, MSN, WHRN, PIEZO2, VIL1, SPATA13, UTRN, CDH23, PDZD7, STRC, ACTA2, MYO1D, TOX4, TSPEAR, ABI3, CXADR, HYAL2,
SLC7A5, METAP2, SYNE2, CALML4, ATP6V1B1, TUBB3, ACTN2, CDC42, ACTG2, RHOC, EZR, SLC38A4, CEACAM16, PALM, SLC6A6, ABI2, ITGAV, BAIAP2, KITLG, MORN4, RAPGEF3, MYO7A, PODXL, DOCK4, JAM3,
STARD10, ABI1, TWF2, TBC1D10A, ITGB1, ANKRD24, PDGFA, TPRN, TM4SF19, SLC7A8, ANKS4B, ARF6, AOC3, UNC5C, MYO3B, CIB1, USH1C, ACTC1, CLRN1, PTPRQ, GAP43, GRXCR2, CUBN, DMD, MYO1H,
PPP1R9B, KPTN, TMC1, SPEF1, RIPOR2, TBC1D10C, ESPNL, ABITRAM, ACTA1, PLS1, TEK, HOMER2, ENPP7, ERMN, STX4, CBLIF, MYO1F, PIEZO1, ESPN, MYO1B, LRRK2, MYO5A, FCHSD2, MYO1A, IQGAP2,
GRXCR1, SHTN1, SYTL1, CDHR2, ADGRV1, CIB2, NF2, FYCO1, FGF13, GPM6A, VCAM1, ICAM2, TWF1, LOXHD1, EPS8L2, USH2A, MTM1, CDHR5, TENM2, MYO1E, CLIC4, TRPV4, EPS8, CD44, VASP,
PROM2, MYO7B, CD302, ITGB3, ITGA3, MYO1G, NHERF1, PROM1, FMR1, TMC2, MYO3A, MYO15A, PCDH15, ANTXR1, FSCN1, DAG1, PDPN
